Organism: Homo sapiens
Source: Enrichr library Rummagene signatures
Set type: gene sets mined from supplementary tables of open-access papers
Resource: https://rummagene.com/

Labelled up (199):
EGR3, ATP8B1, AIF1, RCBTB2, CEACAM21, NR4A3, GFI1, MS4A6A, GJA1, TNFRSF10B, SMAD3, TNFRSF10D, SDC4, SLAMF8, PSG4, PSG9, FRY, CTSS, ITGAM, PDGFA, MPL, TFEC, ZMAT3, SH3BP5, CELA2A,
HLA-DQB1, RAB31, PROM1, CALB1, CYFIP2, TIGAR, CRTAM, MX2, SEPTIN10, PTPN22, STX3, RASAL2, HESX1, LY75, GPNMB, NYNRIN, LY75-CD302, PTPRO, TNFRSF10C, VNN1, PID1, DNAJC22, FLVCR2, PTGER4, PRG3,
ALCAM, CDCP1, TRIM36, CEACAM7, CLEC5A, CD69, ACKR4, ARHGAP25, CASP1, TAC3, ANXA3, PLA2G7, DCN, ATP8B4, CAPG, ITGAX, CTSH, CD300A, MARCKS, PDE4D, ADAMDEC1, LPXN, RHOB, ENPP2, TNFRSF9,
SH2D2A, SNTG1, CACNB4, GNB5, SPINK4, CROT, PTPRG, SORL1, PSG1, BST1, PRTN3, GNAZ, MS4A6E, SCN3A, IL1B, GDF15, HEY1, LST1, CCL1, TYROBP, SEMA3D, LY96, DMXL2, PF4, HLA-DMB,
ACTA2, SIRPA, TNFRSF10A, TM6SF1, MNDA, PILRB, SPTLC3, CEACAM1, ANPEP, MAF, PSG6, MDFIC, CSTA, SASH3, ADA, PYHIN1, ADRA2A, PSG3, CR1L, GPR137B, RGL1, PSG7, BCL2A1, CCNA1, ANKRD1,
SLC31A2, PLK2, CELA2B, COLEC12, CD14, CD9, EVI2B, ARL4C, GPR183, EMP1, BIRC3, SESN1, CEACAM6, KBTBD11, SPP1, NCF2, IGFBP7, PMP2, PADI2, EPS8L2, SPINT1, HLA-DMA, SFXN3, CTSG, EVI2A,
VWF, PSG8, ADAMTS6, KYNU, ANXA6, PF4V1, FBN2, KMO, SH3GL3, CEACAM5, RASGRP3, PLAU, LY86, F13A1, LECT2, ELANE, NKG7, CYSLTR1, C3AR1, IGSF6, RBM47, CDC42EP3, ITGAL, KCTD12, CYP1B1,
P2RY14, PYCARD, TNFAIP2, MX1, CCL2, ITGB2, ST3GAL6, ARHGEF3, IL1RAP, CPM, MYO1F, FUCA1, HCK, RIN2, CDKN1A, BCL6, HLA-DQB2, F5, TGFBI, PTPRE, CRIM1, CR1, JAG1, CLEC7A

Gene list: PMC8519939-41525 2021 248 MOESM5 ESM.xlsx-RPS14 DN V1 UP-Ensemble Gene ID
Study: PMC8519939
